# LBX1 (ladybird homeobox 1)

Organism: Homo sapiens
Source: ChEA3 tissue library, adipose
Content: genes co-expressed with the factor in samples of this tissue

Co-expressed genes (300):
OPN1MW3, OR1D2, GGT2P, EEF1GP6, RP11-159H10.1, UBE2DNL, SSX5, OR6P1, SPATA31D4, CT45A2, PHF21B, OR2AF1P, TCHHL1, KRT8P22, AC139712.2, OR1D4, AK6P1, KNOP1P5, OR11H13P, AK6P2, TPM3P2, BCL9P1, PRR30, ERVW-2, DIPK1C,
MTCYBP20, GS1-388B5.1, HNRNPDP1, RP11-417J1.3, OPRPN, GAB4, OR6D1P, SMR3A, AVPR1B, OR5B21, FRMPD2, RP11-432M8.5, OR2AT4, MTND5P9, RP11-25D10.2, RP11-638I8.1, ZNF859P, RP11-313I2.7, WASF1P1, OR6B2, OR1I1, OR11I1P, USP17L20, TFAP2D, TPRX1,
OR1M1, OR1L8, KLHL40, C1orf94, RP11-505K1.1, FSHR, ANKRD34C, KRTAP10-5, KIR3DL2, KRT42P, DCAF8L1, MTND6P9, HNRNPA1P6, OR6K2, RP11-566K19.12, MTCYBP23, RNASE11, RP11-144M17.1, KLF2P2, GOLGA6L1, PAEP, DPYSL5, RDH8, PRR20C, KIR3DL3,
OR5M5P, RP3-522P13.2, NAT16, RP11-463C8.5, NPAP1P6, MTCO1P49, OPN1LW, GOLGA8F, GABRQ, ITIH6, MTCO3P18, SPANXN1, CA10, OR10G3, OR1P1, CHRNB4, DDX3P3, OR2T1, TLX1, MTCYBP13, TTLL2, AGBL4, OR2H5P, GRM2, GOLGA6L7,
ANP32D, RP11-597A11.3, DUOX2, MTND5P21, OR2T34, MUC17, AL356289.1, PRAMEF25, SRRM1P3, CDC27P3, CCDC144NL, MTCO1P48, ABHD12B, OR9Q2, SMR3B, MTND5P35, UGT3A1, HNRNPA3P13, AC009299.4, KCNK18, CALN1, TEX13D, SCGB3A2, CDHR4, UBTFL1,
SPATA31A7, VAX1, MTND4P2, SPMIP5, NCAN, SPMIP8, IRGM, LMX1B, MYOZ3, HNRNPA3P12, NPAP1P4, MUC12, RP11-1379J22.7, RP11-483E23.2, MGC2752, HTR4, AL354828.1, CALB1, OR8G1, RP5-859M6.1, FAM169BP, CXXC1P1, KLHL32, HNRNPA3P16, POU2AF1,
HYDIN, CYP2B6, FCRL4, SMIM35, RESP18, OR4D2, KRT9, SFTPB, HTR1D, KRTAP9-6, CICP26, CRLF2, SCN2B, PLA2G2C, HRG, MROH3P, REXO1L1P, FRG2DP, Z95704.3, RP11-240B13.2, MROH7, RP11-294C11.10, EIF2AP4, CCER1, MAST1,
HHLA1, MUC13, COL6A4P1, MYO1A, PROP1, MS4A18, STMND1, SSX4, SSX4B, AC092933.4, RP11-125H8.1, U82695.5, AGBL1, IL9RP2, GFI1B, GABRP, OR10H4, TUBAP1, SP7, ADGRG4, KCNH6, ZNF620, MAS1, ST8SIA2, RP11-153I24.5,
AL354828.2, ZNF716, NADSYN1, SPATA31F2P, KLK14, TRGV9, SAXO5, SPATA31D1, LRRK1, MAB21L3, P2RX5-TAX1BP3, TMEM212, WFDC8, HNRNPA3P14, ADAM3A, GPX5, ADAM29, PCDH11X, AC005041.11, C10orf71, MTCYBP12, OR56A4, RP11-793H4.1, MPIG6B, MTND5P1,
TBX10, OR7E90P, EXD1, GU182357.6, GABRR1, MTATP6P3, PTGES3L, OR2AJ1, RP5-1000K24.2, MTND5P28, PABPC1P8, ZNF556, OR10D3, MTCYBP5, AMHR2, DAO, SSX3, L2HGDH, CTB-134H23.3, HHLA2, CA5A, CARTPT, GPC2, POM121L2, HNRNPA1P23,
OR4D9, RP11-331G2.6, RHBG, OR11H5P, XKR9, IFNA7, MTND4P29, RP11-1023L17.2, GS1-388B5.3, CFAP92, HERC2P8, TMEM108, LA16C-349E11.1, PACRGL, HERC2P5, MYBPC2, C13orf42, RP11-375A20.1, HNRNPA1P24, MTCO3P29, IL40, SLC44A3-AS1, MTND5P32, DMBX1, FAR2P1,
RP11-624J6.2, SH2D3A, SLC5A5, ASIC4, ODAPH, RP11-1217F2.9, LRTOMT, EXOSC3P2, ERICH4, HAP1, MTND1P14, BNIP3P37, RTBDN, VWA7, IQCF1, OR5AU1, SLC9A4, MTCO3P13, CFAP74, MYT1L, RP11-681L4.2, MAP3K15, CH17-128G5.1, ST8SIA3, KCNA7
